Organism: Rattus norvegicus
Source: Alliance of Genome Resources disease annotations
Evidence codes: IEA electronic annotation

Associated genes (1):
- Robo1 (roundabout guidance receptor 1): implicated via orthology, IEA based on ROBO1 (Hsa)

Disease: autosomal recessive congenital nystagmus 8
An autosomal recessive congenital nystagmus characterized by the presence of bilateral horizontal nystagmus in the absence of other neurologic signs or symptoms and that has material basis in homozygous mutation in the ROBO1 gene on chromosome 3p12.3.
Identifier: DOID:0061178
Synonyms: congenital nystagmus 8; congenital nystagmus 8, autosomal recessive; NYS8
Parent terms: is a autosomal recessive congenital nystagmus
